CB-3717
Homo sapiens, Probes & Drugs

Targets (6):
- TYMS (thymidylate synthetase): biochemical pActivity 7.22; cellular pActivity 8.0
- LMJF06.0860/LMJF_06_0860: biochemical pActivity 7.1
- FOLA: biochemical pActivity 4.64
- DHFR (dihydrofolate reductase): biochemical pActivity 5.72; cellular pActivity 6.04
- THYA: biochemical pActivity 7.22
- GART (phosphoribosylglycinamide formyltransferase, phosphoribosylglycinamide synthetase, phosphoribosylaminoimidazole synthetase): cellular pActivity 5.22
